Organism: Caenorhabditis elegans
Source: Gene Ontology annotations
Aspect: molecular function
Evidence codes: IBA biological aspect of ancestor; IC inferred by curator; IDA direct assay; IEA electronic annotation; IMP mutant phenotype; IPI physical interaction

Genes annotated directly (9):
- npr-1: enables, IDA PMID:12821653; IDA PMID:14555955; IBA
- aex-2: enables, IC PMID:23583549; IEA
- aexr-1 (G-protein coupled receptors family 1 profile domain-containing protein): enables, IEA
- nmur-2: enables, IDA PMID:19133232; IPI with capa-1 PMID:19133232; IBA
- aexr-2 (G-protein coupled receptors family 1 profile domain-containing protein): enables, IEA
- frpr-8 (G-protein coupled receptors family 1 profile domain-containing protein): enables, IDA PMID:39424230; IBA
- npr-22: enables, IDA PMID:16377032; IMP PMID:28128367; IMP PMID:28847365; IBA
- aexr-3 (G-protein coupled receptors family 1 profile domain-containing protein): enables, IEA
- dmsr-1: enables, IDA PMID:28094002

Genes annotated directly: enables, IBA (36):
npr-12, npr-37, npr-7, npr-8, frpr-15, nmur-1, ckr-1, glb-33, npr-6, C39B10.1, T02D1.4, npr-13, frpr-10, npr-44, frpr-7, npr-11, dcar-1, npr-41, npr-2, gnrr-7, frpr-19, C09F12.3, srv-34, daf-37, R13H4.7,
npr-4, frpr-9, tkr-3, npr-10, npr-43, ckr-2, C34B4.3, tkr-2, F52D10.4, npr-5, F13H6.5

Further genes annotated to more specific terms (4):
- tkr-1
- npr-34 (G-protein coupled receptors family 1 profile domain-containing protein)
- npr-14 (G-protein coupled receptors family 1 profile domain-containing protein)
- ador-1 (G-protein coupled receptors family 1 profile domain-containing protein)

GO term: neuropeptide receptor activity
Combining with a neuropeptide to initiate a change in cell activity.
Identifier: GO:0008188
Parent terms: is a G protein-coupled peptide receptor activity
Child terms with annotated genes: neuropeptide Y receptor activity (14); tachykinin receptor activity (2)
